Neuritis, Autoimmune, Experimental
Homo sapiens, DisGeNET, all sources

UMLS: C0027814
Class: Experimental Model of Disease

Score 0.1 to 0.3 (32):
AIF1 ANXA1 APP RHOA CAV1 CD14 CD28 CD40 CD40LG CD59 CX3CR1 DCC DHODH EPAS1 EPO HIF1A HMGCR IL1B IL5 IL17A MMP7 MMP9 NOS2 PTGS1 PTGS2
CX3CL1 SPP1 TLR2 TLR4 TNF TLR9 HAVCR2
